Organism: Homo sapiens
Source: Harmonizome dataset GO Biological Process Annotations 2023
Set type: biological process
Association: gene-biological process associations from curated gene annotations
Measurement: association by literature curation

Genes (19):
CCL5, DCAF15, IKZF3, CD19, KLRC1, LCK, THEMIS2, FCRL3, PAG1, KLRC3, CRTAM, CLEC7A, SIT1, ORC3, LEP, KAT2A, KLRD1, KLRC2, CD4

Gene set: regulation of lymphocyte activation
Any process that modulates the frequency, rate or extent of lymphocyte activation. (Gene Ontology, GO_0051249)
Link: http://amigo.geneontology.org/amigo/term/GO_0051249
